Organism: Homo sapiens
Source: Harmonizome dataset HPO Gene-Disease Associations
Set type: phenotype
Association: gene-phenotype associations by mapping disease genes to disease phenotypes
Measurement: association by data aggregation

Genes (10):
- FOXF1 (forkhead box F1)
- SCARF2 (scavenger receptor class F member 2)
- WNT3 (Wnt family member 3)
- FANCB (FA complementation group B)
- VANGL1 (VANGL planar cell polarity protein 1)
- MKS1 (MKS transition zone complex subunit 1)
- HOXD13 (homeobox D13)
- CCDC22 (CCC complex scaffolding subunit CCDC22)
- WASHC5 (WASH complex subunit 5)
- GATA6 (GATA binding protein 6)

Gene list: single umbilical artery
Single umbilical artery (SUA) is the absence of one of the two umbilical arteries surrounding the fetal bladder and in the fetal umbilical cord. (Human Phenotype Ontology, HP_0001195)
Link: http://compbio.charite.de/hpoweb/showterm?id=HP:0001195
